Organism: Homo sapiens
Source: Harmonizome dataset CCLE Cell Line Gene CNV Profiles
Set type: cell line
Association: gene-cell line associations by copy number variation of gene across cell lines
Measurement: copy number variation by microarray

High copy number (29):
- DSCAML1 (DS cell adhesion molecule like 1)
- NFIB (nuclear factor I B)
- SPTBN1 (spectrin beta, non-erythrocytic 1)
- GINS1 (GINS complex subunit 1)
- TMEM247 (transmembrane protein 247)
- RHOQ (ras homolog family member Q)
- PIGF (phosphatidylinositol glycan anchor biosynthesis class F)
- CRIPT (CXXC repeat containing interactor of PDZ3 domain)
- ATP6V1E2 (ATPase H+ transporting V1 subunit E2)
- PINX1 (PIN2 (TERF1) interacting telomerase inhibitor 1)
- C8orf74 (chromosome 8 open reading frame 74)
- RP1L1 (RP1 like 1)
- SERTM2 (serine rich and transmembrane domain containing 2)
- EPAS1 (endothelial PAS domain protein 1)
- SOX7 (SRY-box transcription factor 7)
- BEND3P3 (BEN domain containing 3 pseudogene 3)
- MIR558 (microRNA 558)
- PABPC5 (poly(A) binding protein cytoplasmic 5)
- BIRC6 (baculoviral IAP repeat containing 6)
- PELI1 (pellino E3 ubiquitin protein ligase 1)
- GOLGA8EP (golgin A8 family member E, pseudogene)
- OR11H12 (olfactory receptor family 11 subfamily H member 12)
- HERC2P7 (HERC2 pseudogene 7)
- NAP1L3 (nucleosome assembly protein 1 like 3)
- FAM133A (family with sequence similarity 133 member A)
- ERCC8 (ERCC excision repair 8, CSA ubiquitin ligase complex subunit)
- LOC440040
- LUZP4 (leucine zipper protein 4)
- RBMXL3 (RBMX like 3)

Low copy number (108):
FMO1, INTS3, MCTS1, C1GALT1C1, CUL4B, SH2D1A, MIR548Q, ZWILCH, ST7, PLXNB2, DENND6B, CDK8, RETSAT, POM121L8P, ATP1A4, FAAHP1, EHD4, STAG2, PPP6R2, PCDHGC3, PCDHGC5, PCDHGC4, CHCHD6, ZNF254, LOC100422737,
IDE, LINC00654, PCDHGB4, PCDHGA11, PCDHGA12, PCDHGA10, PCDHGA9, PCDHGB3, PCDHGB5, PCDHGB6, PCDHGB7, PCDHGA3, PCDHGA8, PCDHGA1, PCDHGA6, PCDHGA7, PCDHGA4, PCDHGA5, PCDHGA2, PCDHGB1, PCDHGB2, BIN3, SCARA5, TENM1, NBPF3,
MYOCD, SLC19A1, SLC45A2, CEP170, AFF2, KATNIP, MOCOS, FRAS1, MST1L, NCBP2AS2, NCBP2, PPP2R2A, PIGZ, BBS9, STMN4, STRC, MAN2A1, FAT1, ZNF132, NLRP2, PTX3, TGFBR3, PTCHD1-AS, GRM7, SBF1,
TLR5, MAPK10, CELA3A, VEPH1, IGF1R, DOCK4, NLGN1, MIR21, GSG1L, COLEC12, HDAC4, PHKA2, PHKA2-AS1, TSPYL6, RS1, CDKL5, INSYN2B, MID1IP1, BEND2, ESPNP, SCML1, PPEF1, SCML2, CLTC, STS,
PTRH2, NCALD, TXLNG, RBBP7, CA5B, INE2, ZRSR2, ADGRD1

Set: LOXIMVI
Human melanoma cell line. (BRENDA Tissue and Enzyme Source Ontology, BTO_0004151)
